Transcription factor: FOXL1 (forkhead box L1)
Species: Homo sapiens
Database: ChEA3 tissue library, heart
Content: genes co-expressed with the factor in samples of this tissue

Co-expressed genes (300):
TRPV2 BDNF SEC22B AL589743.1 SLC9A7 SATB2 MGAT2 LY6K KLF17P2 AC093724.2 CDYL2 AC023908.1 RUNX2 SLC25A51 IGFBP7 L3HYPDH TSLP FOXC2 DUXAP9 NTF3 ITPRIPL2 TRIM58 OSTN LINC03124 ATG101
TK2 ZBTB45P2 FAM91A1 STX6 H3-7 TMED7-TICAM2 OVCH1 NALCN RP11-403F21.4 NBPF3 RPS18P9 MDM2 VIPR1 BLID KTI12 CH17-13I23.3 SLC30A5 STXBP5 EXO5 OS9 AMMECR1L RP1-152L7.5 LL22NC03-80A10.6 CHSY3 DUXAP8
TMEM256-PLSCR3 SLC25A1P5 RP11-113D6.10 FSIP1 ZNF410 BRD3OS RP11-64D22.5 POLR1E FUT4 FAM27B RP11-611O2.3 GOLM2 CSNK1G1 IL21R SLC50A1 SCN3A FADD RP11-822E23.6 RAB43 CBR3 ERMAP ZFP41 SLC25A52 TANGO6 RP11-467J12.4
DUSP18 CSPG4 LARP6 SLC35G2 ANKRD13C-DT NRXN2 SLC16A6 TCAF2P1 CLEC18C ALDH1A3 AC108938.5 CTC-281F24.5 LMO7DN FAM86EP CCPG1 PABPC1P4 PCED1B TICAM2 UBXN8 NT5C1B RP3-461F17.3 NBEAP3 MED18 DBH FAM86C1P
H3P4 CYP2U1 PRPF18 C10orf143 ERICH2 CICP16 IQCH CTTNBP2NL FAM182B BEND3P1 RP11-12A20.4 BEND3P3 UCHL3 TMEM128 FOXD2 FAM187A ABHD16A RP11-65B7.2 PSCA GNPNAT1 RP11-848P1.9 TMEM191A FAM86HP OVCA2 SMURF1
INCA1 PTCHD3P1 MED8 RP11-27I1.4 DNAAF19 ADAM21 LA16C-60H5.7 IFNWP19 RP11-453E17.3 MED27 ALX3 NXF3 TSTD3P KCNK15 AC025335.1 CD27 RPS4XP16 SLC22A4 EAF1 KDM8 SPDYE12 FAM86FP FAM231D HSD17B6 OGFOD2
ZNF773 H3C13 EEF2KMT CATSPERE KRT18P34 MMP12 GJB5 AC010091.1 MRPS31P4 RP11-307N16.6 RP11-55J15.2 ZNF286B FLG NUTF2P2 ZBTB32 SMG1P6 RP11-456N14.6 TRHDE KCTD11 ZFAT MICB PRIM2 SUGT1P1 STRIP1 PTHLH
RP4-777O23.3 ZBTB45P1 FBXW10B ARMH1 CTA-963H5.5 SLC6A17 DNAAF4 SCAMP1 FLVCR2 RCN1 AC007389.1 ATE1OSP BMS1P22 RIOX1 H2BP1 ABC14-864958H18.2 TMEM102 BPI ALKBH6 FTH1P8 TP53TG3D PDXDC1 RP11-12A20.7 CENPBD1P AC008268.2
DUX4L50 CSNK1A1 U47924.6 ZNF337 RP11-727A23.1 PPIEL RP11-295P9.13 APOBEC3B PFN1P6 OR6E1P FAM86B3P CAPN5 RRN3P2 GPAA1P1 RP11-903H12.5 RP11-10K17.3 RAET1G CYP27B1 TMED6 LA16C-306E5.2 OR2C3 ZCCHC18 RP11-145E5.5 OR2A20P ODF2
AC010547.9 ZNF23 BANP GS1-259H13.13 ELOA PDXDC2P RELT RASA4DP TMF1 RPSAP41 RP11-108M9.5 DNASE1L2 STPG4 KRT8P47 RPL23AP87 SERGEF C3orf80 NOL10 IFT70B CTD-2116N17.1 MBLAC1 LDHAL6B MKRN3 CFAP99 KCTD13
ANKRD20A11P ATP2C2 RPL23AP53 CTB-75G16.1 BEST4 ROCK1 ORAI3 ALG1L2 SMURF2P1 POLD4 HSPA14 RNF32 RP11-50E11.2 PPP1R2 SYT16 CD99P1 THTPA RP11-274B21.12 AL135791.1 SLX4 MIPEPP3 CCDC192 RP11-17M15.2 UBE2U RP11-12A20.6
UBE2Q2 OR8T1P GNRHR LYPD8 KIF9 ZNF816 SRP54-AS1 PCBP2P1 ZNF341 PIGBOS1 C20orf204 TP53TG3 DFFBP1 NUPR2 TZMP1 ZNF57 BBS12 KRT6A RP1 AGAP10P AC005779.2 RP1-34B20.4 KRTAP5-2 ZNF137P FTCDNL1
